# cyclin/CDK positive transcription elongation factor complex

Organism: Canis lupus familiaris
Source: Gene Ontology annotations
Aspect: cellular component
Evidence codes: IBA biological aspect of ancestor; IEA electronic annotation

A transcription elongation factor complex that facilitates the transition from abortive to productive elongation by phosphorylating the CTD domain of the large subunit of DNA-directed RNA polymerase II, holoenzyme. Contains a cyclin and a cyclin-dependent protein kinase catalytic subunit.

Genes annotated directly (5):
- CCNK (cyclin K): part of, IBA
- CCNT1 (cyclin T1): part of, IBA; IEA
- CDK12 (cyclin dependent kinase 12): part of, IBA; IEA
- CDK13 (cyclin dependent kinase 13): part of, IBA; IEA
- CDK9 (cyclin dependent kinase 9): part of, IEA

Identifier: GO:0008024
Parent terms: is a transcription elongation factor complex; is a nuclear cyclin-dependent protein kinase holoenzyme complex; is a carboxy-terminal domain protein kinase complex
Child terms with annotated genes: P-TEFb complex (2)
